Organism: Mus musculus
Source: MSigDB 2026.2.Mm, Mammalian Phenotype Ontology

Members (7):
- Pdgfrb (platelet derived growth factor receptor, beta polypeptide)
- Hoxd12 (homeobox D12)
- Npr3 (natriuretic peptide receptor 3)
- Nsdhl (NAD(P) dependent steroid dehydrogenase-like)
- Hoxa13 (homeobox A13)
- Myt1l (myelin transcription factor 1-like)
- Tulp3 (TUB like protein 3)

Gene list: MP_CLINODACTYLY
abnormal lateral curvature of one or more digits towards or away from each other
Exact source: MP:0006253
